Compound: BROMACIL
Species: Homo sapiens
Database: DSigDB
Evidence: text mining of abstracts

Genes named with it (3):
- ESR1 (estrogen receptor 1): PMID 21906312, 19731987, 23569364, 20188319, 24705317
- IL6 (interleukin 6): PMID 20496538, 23406994, 21524765, 20008542, 21805328, 22198049
- PGR (progesterone receptor): PMID 19731987, 21040953, 24316307, 24105476, 21805142, 22152580
